Disease: Focal T2 hyperintense brainstem lesion
Species: Homo sapiens
Database: DisGeNET, all sources
UMLS: C4022748
Class: Finding

Score 0.1 to 0.3 (33):
KRIT1, MT-ND1, MT-ND2, MT-ND3, NDUFA1, NDUFA6, NDUFB3, NDUFB9, NDUFB10, NDUFS1, NDUFS2, NDUFS3, NDUFV1, NDUFS4, NDUFS6, NDUFS8, NDUFV2, PDCD10, MORC2, NDUFAF3, NDUFAF4, NDUFAF1, TIMMDC1, ACTL6B, NDUFB11,
FOXRED1, TMEM126B, NDUFAF5, NUBPL, CCM2, NDUFAF2, NDUFA11, NDUFS7
